GO term: germinal center formation
Species: Mus musculus
Database: Gene Ontology annotations
Description: The process in which germinal centers form. A germinal center is a specialized microenvironment formed when activated B cells enter lymphoid follicles. Germinal centers are the foci for B cell proliferation and somatic hypermutation.
Identifier: GO:0002467
Parent terms: is a adaptive immune response based on somatic recombination of immune receptors built from immunoglobulin superfamily domains; is a anatomical structure formation involved in morphogenesis
Aspect: biological process
Evidence codes: IEA electronic annotation; IMP mutant phenotype

Genes annotated directly (8):
- Adam17 (a disintegrin and metallopeptidase domain 17): involved in, IMP PMID:17371977
- Bcl3 (B cell leukemia/lymphoma 3): acts upstream of or within, IMP PMID:10586052; IMP PMID:9009202; IMP PMID:9133427
- Bcl6 (B cell leukemia/lymphoma 6): acts upstream of or within, IMP PMID:12354385; IMP PMID:9110977; IMP PMID:9171827; IMP PMID:9236196
- Klhl6 (kelch-like 6): involved in, IMP PMID:16166635; IEA
- Mef2c (myocyte enhancer factor 2C): involved in, IMP PMID:18955699
- Nfkb2 (nuclear factor of kappa light polypeptide gene enhancer in B cells 2, p49/p100): acts upstream of or within, IMP PMID:10586052
- Spag6l (sperm associated antigen 6-like): acts upstream of or within, IMP PMID:27169488
- Unc13d (unc-13 homolog D): acts upstream of or within, IMP PMID:17420270
